383 min post first-cleavage Ce
Caenorhabditis elegans, WormBase development annotations

The time period encompassing the 383rd minute post first cleavage at 20 Centigrade with respect to Sulston's lineage tree.

Identifier: WBls:0000494
Parent terms: is a occurrent; is a C. elegans life stage occurring during bean embryo; part of bean embryo Ce

Genes expressed at this stage: WBPaper00040986 (56):
- alr-1 (Homeobox ARX homolog alr-1)
- ama-1 (DNA-directed RNA polymerase II subunit RPB1)
- attf-4 (AT hook-containing protein attf-4)
- C25D7.10 (TPT domain-containing protein)
- C50F7.5 (Basic proline-rich protein)
- cdc-5L (Cell division cycle 5-like protein)
- ceh-16 (Homeobox protein engrailed-like ceh-16)
- ceh-21 (Homeobox protein ceh-21)
- ceh-41 (Homeobox domain-containing protein)
- ceh-43 (Homeobox domain-containing protein;Homeobox protein ceh-43)
- ceh-6 (Homeobox protein ceh-6)
- cep-1 (Transcription factor cep-1)
- cnd-1 (Neurogenic differentiation factor 1)
- dhhc-10 (Palmitoyltransferase)
- die-1 (C2H2-type domain-containing protein)
- dsl-1 (Delta-like protein dsl-1)
- egl-27 (Egg-laying defective protein 27;GATA-type domain-containing protein)
- egl-5 (Homeobox protein egl-5)
- elt-1 (GATA-type domain-containing protein;Transcription factor elt-1)
- elt-6 (Transcription factor elt-6)
- eor-1 (C2H2-type domain-containing protein;Zinc finger protein)
- F21D5.9 (C2H2-type domain-containing protein)
- fkh-4 (Forkhead box protein fkh-4)
- gadr-1 (pseudo)
- ges-1 (Gut esterase 1)
- glp-1 (glp-1/Notch intracellular domain)
- lin-26 (Transcription factor lin-26)
- lin-39 (Homeobox protein lin-39)
- lsy-27 (Zinc finger protein lsy-27)
- mab-5 (Homeobox protein mab-5)
- madf-10 (MADF domain-containing protein)
- mnm-2 (Zinc finger protein mnm-2)
- moe-3 (CCCH-type zinc finger protein moe-3)
- myrf-2 (Myelin regulatory factor homolog 2, N-terminal)
- nfyb-1 (Nuclear transcription factor Y subunit nfyb-1)
- nhr-171 (Nuclear receptor domain-containing protein)
- nhr-23 (Nuclear hormone receptor family member nhr-23)
- nhr-25 (Nuclear hormone receptor family member nhr-25)
- nhr-49 (NR LBD domain-containing protein;Nuclear hormone receptor family member nhr-49)
- nhr-68 (NR LBD domain-containing protein;Nuclear hormone receptor family member nhr-68)
- nhr-69 (Nuclear hormone receptor family member nhr-69)
- pal-1 (Homeobox protein pal-1)
- pgp-3 (Multidrug resistance protein pgp-3)
- pha-4 (Defective pharyngeal development protein 4)
- R144.3 (C2H2-type domain-containing protein)
- rad-54.L2 (Helicase ARIP4;Helicase ATP-binding domain-containing protein)
- rbm-26 (C3H1-type domain-containing protein;RRM domain-containing protein)
- saeg-2 (Suppressor of activated egl-4 protein 2)
- sdz-28 (BTB domain-containing protein)
- sup-37 (C2H2-type domain-containing protein)
- swsn-7 (ARID domain-containing protein;SWI/SNF chromatin remodeling complex subunit swsn-7)
- tbx-8 (T-box transcription factor tbx-8)
- tps-2 (Alpha,alpha-trehalose-phosphate synthase;Trehalose-6-phosphate phosphatase C-terminal domain-containing protein)
- ttx-3 (LIM/homeobox protein ttx-3)
- unc-130 (Forkhead box protein unc-130)
- zip-8 (bZIP transcription factor 8)
